Organism: Gallus gallus
Source: Gene Ontology annotations
Aspect: molecular function
Evidence codes: IBA biological aspect of ancestor; IEA electronic annotation

Genes annotated directly (4):
- LOC101747868 (ly6/PLAUR domain-containing protein 2-like): enables, IBA
- LYPD1 (LY6/PLAUR domain containing 1): enables, IBA
- LYPD2 (LY6/PLAUR domain containing 2): enables, IBA
- LYPD6 (LY6/PLAUR domain containing 6): enables, IBA; IEA

GO term: acetylcholine receptor inhibitor activity
Binds to and stops, prevents or reduces the activity of an acetylcholine receptor.
Identifier: GO:0030550
Parent terms: is a signaling receptor inhibitor activity; is a acetylcholine receptor regulator activity
